Organism: Homo sapiens
Source: DisGeNET, curated associations
Class: Disease or Syndrome

Associated genes (44):
- INS (insulin): score 0.50; CTD; 1 papers
- CAT (catalase): score 0.30; CTD; 1 papers
- CD69 (CD69 molecule): score 0.30; CTD; 1 papers
- CHRM2 (cholinergic receptor muscarinic 2): score 0.30; CTD; 1 papers
- CP (ceruloplasmin): score 0.30; CTD; 1 papers
- CRP (C-reactive protein): score 0.30; CTD; 1 papers
- CTSH (cathepsin H): score 0.30; CTD; 1 papers
- DDIT3 (DNA damage inducible transcript 3): score 0.30; CTD; 1 papers
- HLA-DQA1 (major histocompatibility complex, class II, DQ alpha 1): score 0.30; CTD; 1 papers
- HLA-DQB1 (major histocompatibility complex, class II, DQ beta 1): score 0.30; CTD; 1 papers
- HLA-DRB1 (major histocompatibility complex, class II, DR beta 1): score 0.30; CTD; 1 papers
- HP (haptoglobin): score 0.30; CTD; 1 papers
- HSD11B2 (hydroxysteroid 11-beta dehydrogenase 2): score 0.30; CTD; 1 papers
- IFNG (interferon gamma): score 0.30; CTD; 1 papers
- IGF1 (insulin like growth factor 1): score 0.30; CTD; 1 papers
- IL2RA (interleukin 2 receptor subunit alpha): score 0.30; CTD; 4 papers
- IL6 (interleukin 6): score 0.30; CTD; 0 papers
- IL10 (interleukin 10): score 0.30; CTD; 1 papers
- ITPR3 (inositol 1,4,5-trisphosphate receptor type 3): score 0.30; CTD; 0 papers
- KCNJ11 (potassium inwardly rectifying channel subfamily J member 11): score 0.30; CTD; 1 papers
- NOS1 (nitric oxide synthase 1): score 0.30; CTD; 1 papers
- NOS3 (nitric oxide synthase 3): score 0.30; CTD; 1 papers
- PAX4 (paired box 4): score 0.30; CTD; 0 papers
- PRKCQ (protein kinase C theta): score 0.30; CTD; 1 papers
- CCL20 (C-C motif chemokine ligand 20): score 0.30; CTD; 1 papers
- SLC11A1 (solute carrier family 11 member 1): score 0.30; CTD; 1 papers
- STAT3 (signal transducer and activator of transcription 3): score 0.30; CTD; 1 papers
- ABCC8 (ATP binding cassette subfamily C member 8): score 0.30; CTD; 1 papers
- HNF1A (HNF1 homeobox A): score 0.30; CTD; 0 papers
- TNF (tumor necrosis factor): score 0.30; CTD; 1 papers
- TYK2 (tyrosine kinase 2): score 0.30; CTD; 1 papers
- AIFM1 (apoptosis inducing factor mitochondria associated 1): score 0.30; CTD; 1 papers
- SH2B3 (SH2B adaptor protein 3): score 0.30; CTD; 1 papers
- CLEC16A (C-type lectin domain containing 16A): score 0.30; CTD; 2 papers
- PTPN22 (protein tyrosine phosphatase non-receptor type 22): score 0.30; CTD; 2 papers
- FGF21 (fibroblast growth factor 21): score 0.30; CTD; 1 papers
- IL19 (interleukin 19): score 0.30; CTD; 1 papers
- IL20 (interleukin 20): score 0.30; CTD; 1 papers
- SLC29A3 (solute carrier family 29 member 3): score 0.30; CTD; 2 papers
- BACH2 (BACH transcriptional regulator 2): score 0.30; CTD; 1 papers
- C1QTNF6 (C1q and TNF related 6): score 0.30; CTD; 1 papers
- GLIS3 (GLIS family zinc finger 3): score 0.30; CTD; 1 papers
- IL27 (interleukin 27): score 0.30; CTD; 1 papers
- CASP12 (caspase 12 (gene/pseudogene)): score 0.30; CTD; 1 papers

Disease: Diabetes Mellitus, Sudden-Onset
UMLS: C4554117
